Organism: Mus musculus (genes given as human orthologs)
Source: Harmonizome dataset MPO Gene-Phenotype Associations
Set type: phenotype
Association: gene-phenotype associations from phenotyping studies of knockout mice
Measurement: association by various assays depending on phenotype

Genes (91):
- AIRE (autoimmune regulator)
- APCS (amyloid P component, serum)
- APOE (apolipoprotein E)
- ASH1L (ASH1 like histone lysine methyltransferase)
- BCL2L11 (BCL2 like 11)
- BHLHE40 (basic helix-loop-helix family member e40)
- BLNK (B cell linker)
- C1QA (complement C1q A chain)
- C4A (complement C4A (Chido/Rodgers blood group))
- CD1D (CD1d molecule)
- CD22 (CD22 molecule)
- CD276 (CD276 molecule)
- CD72 (CD72 molecule)
- CD79A (CD79a molecule)
- CD86 (CD86 molecule)
- CDKN1A (cyclin dependent kinase inhibitor 1A)
- CR2 (complement C3d receptor 2)
- DEF6 (DEF6 guanine nucleotide exchange factor)
- DNASE1 (deoxyribonuclease 1)
- DTX1 (deltex E3 ubiquitin ligase 1)
- E2F2 (E2F transcription factor 2)
- ESR1 (estrogen receptor 1)
- FAS (Fas cell surface death receptor)
- FASLG (Fas ligand)
- FBN1 (fibrillin 1)
- FCGR2B (Fc gamma receptor IIb)
- FCMR (Fc mu receptor)
- FCRLB (Fc receptor like B)
- FOXP3 (forkhead box P3)
- GADD45A (growth arrest and DNA damage inducible alpha)
- GPR132 (G protein-coupled receptor 132)
- GPX7 (glutathione peroxidase 7)
- HAVCR1 (hepatitis A virus cellular receptor 1)
- HLA-DQB1 (major histocompatibility complex, class II, DQ beta 1)
- ID3 (inhibitor of DNA binding 3)
- IGHM (immunoglobulin heavy constant mu)
- IKZF3 (IKAROS family zinc finger 3)
- IL10RA (interleukin 10 receptor subunit alpha)
- IL12RB2 (interleukin 12 receptor subunit beta 2)
- IL2RB (interleukin 2 receptor subunit beta)
- IL6ST (interleukin 6 cytokine family signal transducer)
- INS (insulin)
- JAK1 (Janus kinase 1)
- LAT (linker for activation of T cells)
- LAT2 (linker for activation of T cells family member 2)
- LIG4 (DNA ligase 4)
- LYN (LYN proto-oncogene, Src family tyrosine kinase)
- MIR210 (microRNA 210)
- MTA2 (metastasis associated 1 family member 2)
- NFE2L2 (NFE2 like bZIP transcription factor 2)
- NFKBIA (NFKB inhibitor alpha)
- NLRP3 (NLR family pyrin domain containing 3)
- PDCD1 (programmed cell death 1)
- PGAP3 (post-GPI attachment to proteins phospholipase 3)
- PIK3C2A (phosphatidylinositol-4-phosphate 3-kinase catalytic subunit type 2 alpha)
- PKN1 (protein kinase N1)
- PLCL2 (phospholipase C like 2)
- POLB (DNA polymerase beta)
- PRKCD (protein kinase C delta)
- PSTPIP2 (proline-serine-threonine phosphatase interacting protein 2)
- PTPN22 (protein tyrosine phosphatase non-receptor type 22)
- PTPN6 (protein tyrosine phosphatase non-receptor type 6)
- PTPRC (protein tyrosine phosphatase receptor type C)
- RASGRP1 (RAS guanyl releasing protein 1)
- RASSF5 (Ras association domain family member 5)
- RC3H1 (ring finger and CCCH-type domains 1)
- RNF128 (ring finger protein 128)
- RO60 (Ro60, Y RNA binding protein)
- SCARA5 (scavenger receptor class A member 5)
- SCARF1 (scavenger receptor class F member 1)
- SIAE (sialic acid acetylesterase)
- SIRT1 (sirtuin 1)
- SWAP70 (switching B cell complex subunit SWAP70)
- SYK (spleen associated tyrosine kinase)
- SYT7 (synaptotagmin 7)
- TANK (TRAF family member associated NFKB activator)
- TBC1D10C (TBC1 domain family member 10C)
- THBS1 (thrombospondin 1)
- TIMD4 (T cell immunoglobulin and mucin domain containing 4)
- TLR8 (toll like receptor 8)
- TNFRSF13B (TNF receptor superfamily member 13B)
- TNIP1 (TNFAIP3 interacting protein 1)
- TRAF3IP2 (TRAF3 interacting protein 2)
- TREX1 (three prime repair exonuclease 1)
- TRIM21 (tripartite motif containing 21)
- TUSC2 (tumor suppressor 2, mitochondrial calcium regulator)
- TYROBP (transmembrane immune signaling adaptor TYROBP)
- UNC93B1 (unc-93B1 regulator of TLR signaling)
- WAS (WASP actin nucleation promoting factor)
- ZAP70 (zeta chain of T cell receptor associated protein kinase 70)
- ZC3H12A (zinc finger CCCH-type containing 12A)

Gene list: increased autoantibody level
elevated level of antibodies to self-antigens present in the sera; often indicative of autoimmune disease (Mammalian Phenotype Ontology, MP_0003725)
Link: http://www.informatics.jax.org/searches/Phat.cgi?id=MP:0003725
